# Ataxia

Organism: Homo sapiens
Source: DisGeNET, curated associations
Class: Sign or Symptom

Associated genes (25):
- CACNA2D2 (calcium voltage-gated channel auxiliary subunit alpha2delta 2): score 0.51; CTD, GENOMICS_ENGLAND; 2 papers
- CACNA1A (calcium voltage-gated channel subunit alpha1 A): score 0.50; CTD; 1 papers
- NPC1 (NPC intracellular cholesterol transporter 1): score 0.46; CTD; 1 papers
- SCN8A (sodium voltage-gated channel alpha subunit 8): score 0.45; CTD; 1 papers
- ABCB7 (ATP binding cassette subfamily B member 7): score 0.43; CTD; 1 papers
- SLC2A1 (solute carrier family 2 member 1): score 0.43; CTD; 1 papers
- CP (ceruloplasmin): score 0.40; CTD; 1 papers
- GABRA1 (gamma-aminobutyric acid type A receptor subunit alpha1): score 0.40; CTD; 1 papers
- TUBB4A (tubulin beta 4A class IVa): score 0.40; GENOMICS_ENGLAND; 1 papers
- PIBF1 (progesterone immunomodulatory binding factor 1): score 0.40; GENOMICS_ENGLAND; 1 papers
- UROC1 (urocanate hydratase 1): score 0.40; CTD; 1 papers
- HCN1 (hyperpolarization activated cyclic nucleotide gated potassium channel 1): score 0.40; CTD; 1 papers
- CACNB4 (calcium voltage-gated channel auxiliary subunit beta 4): score 0.32; CTD; 1 papers
- SOX2 (SRY-box transcription factor 2): score 0.32; CTD; 1 papers
- PUM1 (pumilio RNA binding family member 1): score 0.31; GENOMICS_ENGLAND; 1 papers
- ARCN1 (archain 1 coat protein complex I subunit delta): score 0.30; CTD; 1 papers
- ATP7A (ATPase copper transporting alpha): score 0.30; CTD; 1 papers
- AP2M1 (adaptor related protein complex 2 subunit mu 1): score 0.30; GENOMICS_ENGLAND; 1 papers
- EGR3 (early growth response 3): score 0.30; CTD; 1 papers
- GABRA4 (gamma-aminobutyric acid type A receptor subunit alpha4): score 0.30; CTD; 1 papers
- HK1 (hexokinase 1): score 0.30; GENOMICS_ENGLAND; 1 papers
- RARS1 (arginyl-tRNA synthetase 1): score 0.30; GENOMICS_ENGLAND; 1 papers
- PITRM1 (pitrilysin metallopeptidase 1): score 0.30; GENOMICS_ENGLAND; 1 papers
- YME1L1 (YME1 like 1 ATPase): score 0.30; GENOMICS_ENGLAND; 1 papers
- ADPRS (ADP-ribosylserine hydrolase): score 0.30; GENOMICS_ENGLAND; 1 papers

UMLS: C0004134
